# normal azygotic meiosis

Organism: Schizosaccharomyces pombe
Source: PomBase single-locus phenotype annotations

A cellular process phenotype in which the meiotic nuclear divisions are normal (i.e. indistinguishable from wild type) during a cycle of azygotic meiosis and sporulation. Azygotic meiosis and sporulation occur when meiosis takes place within a diploid cell rather than in a zygote produced by sporulation. Zygotes can resume vegetative growth and form colonies of diploid cells if returned to rich media before commitment to meiosis; under nitrogen starvation, diploid cells heterozygous for mating type will undergo azygotic meiosis. Azygotic asci have a characteristic linear morphology resembling that of a single vegetatively growing cell.

Genes whose perturbation gives this phenotype (3):
- mcp6 (horsetail movement protein Hrs1/Mcp6): mcp6delta (deletion, cell growth assay) PMID:16111942
- akr1 (palmitoyltransferase Akr1): akr1delta (deletion, microscopy) PMID:36650056
- rgs1 (G-protein-signaling regulator Rgs1): rgs1delta (deletion, microscopy) PMID:11554925

Identifier: FYPO:0004796
Synonyms: normal azygotic meiotic nuclear division; normal meiosis during azygotic meiosis
Parent terms: is a normal meiosis
